Organism: Homo sapiens
Source: Rat Genome Database disease ontology annotations
Evidence codes: EXP inferred from experiment; IAGP association of genotype and phenotype

Genes annotated directly (1):
- ACP2: EXP from CTD; IAGP from OMIM

Disease: Acid Phosphatase Deficiency
Identifier: DOID:9006216
Parent terms: is a inherited metabolic disorder
